Organism: Homo sapiens
Source: Harmonizome dataset GlyGen Glycosylated Proteins
Set type: glycan
Association: protein-ligand (chemical) associations curated from protein association studies
Measurement: association by literature curation

Genes (39):
ASPN, BGN, CD59, CLIP1, COL12A1, COL14A1, COL6A2, COL6A6, CSN1S1, CTSC, CTSD, DCN, FN1, GBA1, HSPG2, IGHG1, IGHG2, IGHG4, IGHM, LAMP1, LAMP2, LTF, MRC2, MXRA5, NID2,
OLFML3, PLOD1, PLXNB2, POSTN, PSAP, SERPINC1, SPARC, ST3GAL1, SUMF2, THBS1, THBS2, TNC, UMOD, VIL1

Gene set: G65092SV
Link: https://glygen.org/glycan/G65092SV
